# Integrin family cell surface interactions

Organism: Homo sapiens
Source: Harmonizome dataset PID Pathways
Set type: pathway
Association: protein-pathway associations from curated pathways
Measurement: association by literature curation

Genes (26):
- ITGA1 (integrin subunit alpha 1)
- ITGA10 (integrin subunit alpha 10)
- ITGA11 (integrin subunit alpha 11)
- ITGA2 (integrin subunit alpha 2)
- ITGA2B (integrin subunit alpha 2b)
- ITGA3 (integrin subunit alpha 3)
- ITGA4 (integrin subunit alpha 4)
- ITGA5 (integrin subunit alpha 5)
- ITGA6 (integrin subunit alpha 6)
- ITGA7 (integrin subunit alpha 7)
- ITGA8 (integrin subunit alpha 8)
- ITGA9 (integrin subunit alpha 9)
- ITGAD (integrin subunit alpha D)
- ITGAE (integrin subunit alpha E)
- ITGAL (integrin subunit alpha L)
- ITGAM (integrin subunit alpha M)
- ITGAV (integrin subunit alpha V)
- ITGAX (integrin subunit alpha X)
- ITGB1 (integrin subunit beta 1)
- ITGB2 (integrin subunit beta 2)
- ITGB3 (integrin subunit beta 3)
- ITGB4 (integrin subunit beta 4)
- ITGB5 (integrin subunit beta 5)
- ITGB6 (integrin subunit beta 6)
- ITGB7 (integrin subunit beta 7)
- ITGB8 (integrin subunit beta 8)

Link: http://public.ndexbio.org/#/network/1ca2bf67-6194-11e5-8ac5-06603eb7f303
